# Impulsive Petit Mal Epilepsy

Organism: Homo sapiens
Source: DisGeNET, curated associations
Class: Disease or Syndrome

Associated genes (4):
- CACNB4 (calcium voltage-gated channel auxiliary subunit beta 4): score 0.30; CTD; 1 papers
- GABRA1 (gamma-aminobutyric acid type A receptor subunit alpha1): score 0.30; CTD; 0 papers
- JRK (Jrk helix-turn-helix protein): score 0.30; CTD; 1 papers
- EFHC1 (EF-hand domain containing 1): score 0.30; CTD; 0 papers

UMLS: C4553298
